# Ectopic ossification in muscle tissue

Organism: Homo sapiens
Source: Human Phenotype Ontology gene annotations

Formation of abnormal bony tissue within muscle tissue.

Genes with this phenotype in their diseases (2):
- GNAS (GNAS complex locus): progressive osseous heteroplasia (OMIM:166350); Progressive osseous heteroplasia (ORPHA:2762, frequent)
- ACVR1 (activin A receptor type 1): fibrodysplasia ossificans progressiva (OMIM:135100, 1/1); Fibrodysplasia ossificans progressiva (ORPHA:337, very frequent)

Identifier: HP:0011987
Synonyms: Calcification of muscle tissue
Parent terms: is a Ectopic ossification
